Organism: Homo sapiens
Source: Enrichr library PFOCR Pathways 2023
Set type: genes read from a pathway figure of a published paper
Resource: https://pfocr.wikipathways.org/

Genes (24):
BMP15 CYP19A1 DLL1 DLL4 FIGLA FOXL2 GATA4 GDF9 GJA1 GJA4 HSD3B1 HSD3B2 HSD3B3 HSD3B6 INHBA JAG1 JAG2 LFNG NOBOX RAC1 STAR STAT3 STRA8 ZP3

Gene list: PMC5512555 F3
Study: PMC5512555
